Organism: Homo sapiens
Source: Harmonizome dataset GeneRIF Biological Term Annotations
Set type: biological term
Association: gene-biological term associations from literature-supported statements describing functions of genes
Measurement: association by literature curation

Genes (7):
- ALB (albumin)
- APOE (apolipoprotein E)
- CRP (C-reactive protein)
- KCNH2 (potassium voltage-gated channel subfamily H member 2)
- KRAS (KRas proto-oncogene, GTPase)
- ACE (angiotensin I converting enzyme)
- SDHB (succinate dehydrogenase complex iron sulfur subunit B)

Set: costs
